GO term: autophagy of mitochondrion
Species: Drosophila melanogaster
Database: Gene Ontology annotations
Description: The autophagic process in which mitochondria are delivered to a type of vacuole and degraded in response to changing cellular conditions.
Identifier: GO:0000422
Parent terms: is a autophagy
Child terms with annotated genes: mitophagy (28)
Aspect: biological process
Evidence codes: IBA biological aspect of ancestor

Genes annotated directly: involved in, IBA (10):
- Atg12 (Autophagy-related 12)
- Atg17 (Autophagy-related 17)
- Atg18a (Autophagy-related 18a)
- Atg18b (Autophagy-related 18b)
- Atg2 (Autophagy-related 2)
- Atg3 (Autophagy-related 3)
- CG11975 (uncharacterized protein)
- CG12511 (uncharacterized protein)
- CG5676 (uncharacterized protein)
- Pink1 (PTEN-induced putative kinase 1)

Further genes annotated to more specific terms (23):
- Aduk (Another Drosophila Unc-51-like kinase)
- Atg1 (Autophagy-related 1)
- Atg101 (Autophagy-related 101)
- Atg13 (Autophagy-related 13)
- Atg14 (Autophagy-related 14)
- Atg16 (Autophagy-related 16)
- Atg4a (Autophagy-related 4a)
- Atg4b (Autophagy-related 4b)
- Atg5 (Autophagy-related 5)
- Atg6 (Autophagy-related 6)
- Atg7 (Autophagy-related 7)
- Atg8a (Autophagy-related 8a)
- Atg8b (Autophagy-related 8b)
- Atg9 (Autophagy-related 9)
- BNIP3 (BNIP3)
- CG11141 (uncharacterized protein)
- Mtch (Mitochondrial carrier homolog 1)
- Nipsnap (nipsnap)
- park (parkin)
- Rack1 (Receptor of activated protein kinase C 1)
- ref(2)P (refractory to sigma P)
- Uba1 (Ubiquitin activating enzyme 1)
- Vps13D (Vacuolar protein sorting 13D)
